# autosomal dominant nonsyndromic deafness 76

Organism: Rattus norvegicus
Source: Alliance of Genome Resources disease annotations
Evidence codes: IEA electronic annotation

An autosomal dominant nonsyndromic deafness characterized by progressive or nonprogressive hearing loss with variable age at onset and typically is more severe at higher frequencies that has material basis in heterozygous mutation in the PLS1 gene on chromosome 3q23.

Associated genes (1):
- Pls1 (plastin 1): implicated via orthology, IEA based on PLS1 (Hsa)

Identifier: DOID:0112167
Synonyms: autosomal dominant deafness 76; DFNA76; HEARING LOSS, AUTOSOMAL DOMINANT 76; PLS1-RELATED CONDITION
Parent terms: is a autosomal dominant nonsyndromic deafness
